Organism: Homo sapiens
Source: GenCC gene-disease validity submissions

Genes (1):
- MYH8 (myosin heavy chain 8): limited (autosomal dominant, Ambry Genetics); strong (autosomal dominant, Labcorp Genetics (formerly Invitae)) PMID:17041932 PMID:18049072; supportive (autosomal dominant, Orphanet) PMID:17041932 PMID:18049072; strong (autosomal dominant, PanelApp Australia) PMID:17041932 PMID:18049072; 1 more

Disease: trismus-pseudocamptodactyly syndrome
Identifier: MONDO:0008016
